# PMC3218922__F6

Organism: Homo sapiens
Source: Harmonizome dataset PFOCR Pathway Figure Associations 2023
Set type: pathway

Pathway generated by ingenuity pathway analysis with proteins identified as specific target antigens (Pathway Figure Optical Character Recognition, )

Genes (24):
ANXA2 ANXA5 ENO1 EZR FABP5 FH GRB2 HNRNPD HSPB1 IL4 IMPDH2 LMNA MSN NPM1 PDIA3 PPIA PRDX3 RDX SEMA4D TNF TUFM UGDH VCL VDAC2

Study: PMC3218922
Link: https://pfocr.wikipathways.org/figures/PMC3218922__F6.html
